Organism: Homo sapiens
Source: GeneSigDB
Tissue: Pancreas
Study organism: Human
Platform: Custom cDNA Array
Source paper: PMID 14767473, Table11

Genes (42):
- SPARC (secreted protein acidic and cysteine rich)
- ITGB2 (integrin subunit beta 2)
- TK1 (thymidine kinase 1)
- ARHGDIB (Rho GDP dissociation inhibitor beta)
- SFN (stratifin)
- COL1A2 (collagen type I alpha 2 chain)
- KRT6A (keratin 6A)
- LMO4 (LIM domain only 4)
- KIF2C (kinesin family member 2C)
- VCAN (versican)
- PRC1 (protein regulator of cytokinesis 1)
- MTIF2 (mitochondrial translational initiation factor 2)
- FN1 (fibronectin 1)
- FOXM1 (forkhead box M1)
- COL3A1 (collagen type III alpha 1 chain)
- MED23 (mediator complex subunit 23)
- PCSK6 (proprotein convertase subtilisin/kexin type 6)
- HOXB7 (homeobox B7)
- S100P (S100 calcium binding protein P)
- MYBL2 (MYB proto-oncogene like 2)
- RBMS1 (RNA binding motif single stranded interacting protein 1)
- PTBP1 (polypyrimidine tract binding protein 1)
- ALYREF (Aly/REF export factor)
- GPRC5A (G protein-coupled receptor class C group 5 member A)
- TCEA1 (transcription elongation factor A1)
- GNAZ (G protein subunit alpha z)
- PCDH1 (protocadherin 1)
- HMGA2 (high mobility group AT-hook 2)
- COL1A1 (collagen type I alpha 1 chain)
- COL6A1 (collagen type VI alpha 1 chain)
- CDH3 (cadherin 3)
- GATA3 (GATA binding protein 3)
- EPHA4 (EPH receptor A4)
- PIM1 (Pim-1 proto-oncogene, serine/threonine kinase)
- PKP3 (plakophilin 3)
- CKS1B (CDC28 protein kinase regulatory subunit 1B)
- RCVRN (recoverin)
- TPCN2 (two pore segment channel 2)
- CD2AP (CD2 associated protein)
- APP (amyloid beta precursor protein)
- ANAPC7 (anaphase promoting complex subunit 7)
- S100A11 (S100 calcium binding protein A11)

Signature: Pancreas_Nakamura04_43genes
Table 1. Representative upregulated genes with known function in pancreatic cancers
